Gene list: ADAMTS5
Species: Homo sapiens
Database: Harmonizome dataset Pathway Commons Protein-Protein Interactions
Description: ADAM metallopeptidase with thrombospondin type 1 motif, 5. This gene encodes a member of the ADAMTS (a disintegrin and metalloproteinase with thrombospondin motifs) protein family. Members of the family share several distinct protein modules, including a propeptide region, a metalloproteinase domain, a disintegrin-like domain, and a thrombospondin type 1 (TS) motif. Individual members of this family differ in the number of C-terminal TS motifs, and some have unique C-terminal domains. The enzyme encoded by this gene contains two C-terminal TS motifs and functions as aggrecanase to cleave aggrecan, a major proteoglycan of cartilage. [provided by RefSeq, Jul 2008] (NCBI Entrez Gene Database, 11096)
Link: http://www.ncbi.nlm.nih.gov/gene/11096
Set type: interacting protein
Association: protein-protein associations from low-throughput or high-throughput protein-protein interaction data
Measurement: association by data aggregation

Genes (7):
ACAN, B3GLCT, BCAN, MMP13, POFUT2, TIMP3, UBC
